positive regulation of mesenchymal cell proliferation involved in ureter development (GO:2000729)
Mus musculus, miEAA, GO Annotations indirect mature

microRNAs (11):
- mmu-miR-126a-5p
- mmu-miR-17-5p
- mmu-miR-1912-3p
- mmu-miR-210-3p
- mmu-miR-344d-3p
- mmu-miR-344e-3p
- mmu-miR-410-3p
- mmu-miR-425-5p
- mmu-miR-669a-3-3p
- mmu-miR-669a-3p
- mmu-miR-669o-3p
